Organism: Homo sapiens
Source: Harmonizome dataset ESCAPE Omics Signatures of Genes and Proteins for Stem Cells
Set type: PubMedID
Association: gene-PubMedID associations by PubMedID of publication reporting gene signature
Measurement: association by data aggregation

Genes (2162):
RAB11FIP5, CISD1, COA3, DLST, CNOT4, CNOT7, H3C8, AHCYL1, RAVER1, CDK2AP1, BOK, MTHFD2L, FASN, ENY2, CISD2, CARNMT1, MZF1, CCNJL, CASP2, DIS3, PSMC4, MARS2, LRRC45, APC, NEIL2,
NEK4, FBXO8, BPHL, ADCY7, AK3, ATRIP, GFOD2, PTPN4, KCTD5, ECI2, MRPL51, CRYZL1, CMPK2, KANSL1, EAF1, MIB1, NPTN, HS1BP3, NABP1, GAR1, PTDSS2, AIG1, ADAM15, CYTH2, FAXC,
CALR, FMN2, PNPLA2, KAT14, CUL7, BRMS1L, MACROH2A1, LRRC47, COQ3, MPIG6B, ELP2, DND1, NOL7, OPA1, ATF4, LGR4, DNAJC18, CLPP, ALG9, ACOX1, CTDSP1, CDX1, FBXL15, ABHD5, NPRL3,
RBP7, FBXL3, PPP6R2, ATG4C, PNN, REEP3, CEP63, DHX35, FNDC4, AKR1A1, PUS10, PPP1CB, BLVRA, NCSTN, CLK1, CNOT11, COPG2, BRD8, POLR2M, CHCHD6, IQCE, DHFR, TENT5B, HAUS1, MINDY1,
CDKL3, KCTD13, COPZ1, PSMB2, RBM22, IREB2, ANAPC1, PTPN9, CBR3, PRCC, KMT2B, GRAMD1A, DGKQ, PAICS, CDK4, ACAT1, POLN, CDKN1C, OCIAD1, HIBADH, IST1, EMC10, PTPN11, RAD54L2, TAMALIN,
ARMC1, DCBLD2, PCED1A, C5orf47, NTN3, CEPT1, HBEGF, ARHGAP17, POLI, RHOT1, NOLC1, LTB4R2, B3GALNT2, FKBP9, MMP14, GPCPD1, FGF22, ARL5A, KCTD3, EHMT1, MIEF2, MIER3, NDUFA6, BPTF, ARL14EP,
MTG1, MAP4K5, PTER, LIMS1, PLPP1, WASHC3, POU5F1, KPNA2, NCKAP1, ASF1B, GIT2, EPPK1, LMLN, MIB2, MTX2, HSP90AA1, CBX7, HNRNPA2B1, CFAP20DC, KLHL42, MND1, NUP58, FGFR1OP2, ATP5ME, DSE,
HSF2, PDCD10, GOT1L1, CUEDC1, RBFOX2, MSRB2, RALGDS, CMAS, CCDC83, RAB1B, CAPN7, CHPF, PIM3, ADSL, DTWD2, KDSR, REXO4, PRPF4, C1orf115, KHDC4, OSBPL1A, PM20D2, PHTF1, CDS2, KLHL26,
ARHGAP39, FBXO42, NMD3, DARS2, PI4K2A, DPY19L4, NR1H3, ARL2, MTARC2, PSMD2, AKT1, MRPL37, DGCR2, ARC, MLLT11, HARS2, NOM1, MGAT3, CRTC3, GRIN2D, MAP1S, HMGXB4, CWC15, LONP1, ILRUN,
C19orf44, NT5C3B, FAM216A, COMMD8, PRPH2, MAST2, KHSRP, FOXJ3, EIF4G2, GAS2L1, MPI, CYB5R2, NEK9, ATP5F1A, POMT2, PPP2R5D, FZD5, LAMP1, CEP120, CHMP3, MCPH1, EVPL, PIWIL2, KAT6A, IARS2,
DENND4C, MLYCD, CC2D1B, RBM42, MGMT, CAPRIN1, ARF6, HSPA8, MTMR3, METTL9, ENKD1, ATP11B, PCBD2, CTSB, MTCP1, GNA12, ERAL1, CFAP20, DUS4L, MTFP1, PDCD7, LTBP1, PRKAR2A, GORASP2, CRMP1,
MRPS30, BCL7C, FBXL18, RBCK1, ATL2, CALHM6, FBXO25, PYCR3, MLEC, METAP1, PAK4, C3orf62, CLDN4, APLF, ARID4B, MDFIC, HNRNPA1, LYL1, B4GALT2, KLHL25, FITM1, RIF1, OSTC, NDC1, CRTAP,
COMMD1, PTBP2, PROSER1, KLHL34, MED17, RCBTB1, PIK3CB, MOCOS, EIF3A, AKAP8L, ITPKC, BAG3, NDUFA8, DERL1, PORCN, PSMA6, KIF5B, IGFBP4, MRPS6, FBXO4, CIB1, COPS7A, DLEU7, ATXN2L, PPIF,
ETV4, AS3MT, LRRC41, MCM6, DDX24, LRRC14, COX20, POM121, LARGE2, HNRNPF, ELL, MED16, LETM1, KIF23, DNAJC28, ADPGK, RAD21, RNF10, H2BC9, MED21, PJA2, AKIP1, LRCH3, PDRG1, CBX5,
COMT, POU3F1, FBXO3, RAB5IF, NUP214, ITPK1, NGLY1, RGS20, DNAL1, NDUFAB1, CPSF7, ARPC1A, HUNK, NCOA5, POGLUT1, HDAC2, PTCD3, ELOVL4, HSPA5, CYP7B1, NFXL1, PDIA3, DENND1A, CYLD, PARP6,
DPM2, CBX1, DDX17, ALG6, EIF3J, FAM53C, PEX6, DENR, LONP2, NKIRAS2, KAT2A, CA13, HEATR3, DRG1, LYSMD4, DDX54, FAIM, ERO1A, NAPA, GLYR1, CDC25A, CCDC124, CRTC2, HOOK2, MAF1,
GMDS, GORASP1, MCRS1, NALCN, GALK1, DDX56, MINDY4, MAP9, RALGAPA1, CRACR2B, C11orf24, CBX3, RAB31, SGF29, GSR, LAT2, GNPAT, DSTN, EEIG1, GINS2, ERH, COXFA4, RHOT2, B3GALT6, BIK,
C1GALT1C1, METTL23, AKAP9, NENF, RBM45, ARK2N, ATIC, EXOC2, PSMA3, FAM204A, CCNY, LY6G6D, DDX27, CCDC34, H2AC20, KCTD18, KLHL22, ABTB2, ARRDC2, NAA38, ABHD17C, NSMF, MDN1, NUB1, ERAP1,
MAPK8IP3, KDM1A, LEFTY2, MPG, ECHDC3, NCAPD3, CBFA2T2, DPH3, RBL2, MRPL42, EEF2KMT, PHF14, TSLIG3B, LZTR1, PGAM5, DERA, GRSF1, LPP, DEK, ATOX1, ACTG1, DIPK1B, BID, NEMF, NIPA2,
LRRC42, ECHDC2, BORCS7, BRCA2, LSM10, BOC, RALY, ODR4, DNM1L, CDK1, GNAQ, RAPGEF1, BNIP2, EPM2AIP1, DNAJB1, EEF1AKMT2, D2HGDH, GSPT1, FAM133B, CHST14, IFFO1, ALG8, KLF2, DHX9, MKLN1,
FAR1, ATP9B, NDUFB10, PXN, INTS6, PDXDC1, FBXO6, GGNBP2, ARL6IP6, CHD6, PPP2CA, KLHL27, CCDC50, ETAA1, BAZ1B, PIAS1, CCNI, TLNRD1, CDADC1, CCNA2, CHGB, NEDD1, NTAN1, HDIP1, MED19,
NFKBIL1, PCGF3, RNASEH2C, KIZ, ARRDC1, DPH7, MPZL2, NMNAT1, GAA, DTX3, CLTC, DFFB, ARHGEF40, PRDX6, ASNS, CBFB, ARL8A, MCL1, LRP5, AJUBA, PRKAR2B, AFG3L1P, CKLF, CELF1, DIS3L2,
IQCB1, DDRGK1, HNRNPU, BNIP3L, EPB41L3, PLA2G15, PKLR, BAG1, RBM39, MVB12B, PSME3, LTN1, CEP41, ARL10, CTSZ, AMFR, GSK3A, CYBA, DDX50, RALBP1, HSPA9, AKTIP, ASB6, H2AC15, GMNN,
DSCR8, IGF2R, CHIC2, CKAP2L, ATAD3A, MDK, RESF1, IPO7, FBXL9P, FUBP3, OLA1, PROS1, MRPL38, MPLKIP, AKT1S1, GCA, PARP16, DEF8, MRPL36, IRAK2, C1QL1, ERN1, ILKAP, RAB28, PTMS,
FBXO38, KLHL21, PRNP, PSMA2, BUB3, HSPD1, DDOST, CD164, OSER1, ELP1, HSP90B1, HSD17B12, NOP14, GEMIN4, HDLBP, FAM76B, FBXO45, CCT5, E2F4, MTPN, ANKRD34A, LSM3, IGF2BP3, IFT88, CMTM7,
FAM32A, THAP12, NIPSNAP1, ALG1, NDUFB8, CEP68, BBX, GABBR1, COMTD1, H6PD, MDM4, NFYA, MMADHC, ODF2L, DNAJA2, GLRX3, LEKR1, CSTF1, BUD13, EPS15L1, EIF2S1, CDH3, ADI1, PSMD6, POLRMT,
ERCC4, GLMN, NRF1, ATP5MF, GTF3C5, NAP1L1, PHB1, NDEL1, EIF2AK4, LAMB2, KLHDC3, PLGRKT, PTPN1, GCFC2, LIN7C, ARFGAP2, LANCL2, GCSH, PRPF40A, GLT8D1, DAZAP2, DDB1, ARGLU1, CFAP96, POLR1G,
INPP5D, RMI2, DNAJB3P, DENND2A, MTA1, RBM17, NDUFA10, ABL1, NF2, GADD45GIP1, NFATC3, PLAGL2, BAG4, AGBL3, CMTR1, ICE2, JMY, INO80, RBM6, ENG, AASDHPPT, PDS5A, MSMO1, PLXNB1, HNRNPK,
GRWD1, MSL3, AKIRIN1, GLTP, FNBP1, COBL, FBXW5, RC3H1, WASHC4, PPIB, CRPPA, EVL, PKDREJ, CSE1L, EEF1D, NXF1, PRDX2, G6PC3, SLC71A2, LRIG3, PUS7, NUDT18, EEF1A1, KAT7, APOC1,
MLF2, DGAT1, CERS1, CNDP2, FARP2, PLCG1, RBL1, HINT1, MED26, FKBPL, FBXL14, PSAT1, IDH3A, ABHD10, IPMK, LTC4S, COX8A, PICK1, PDAP1, APPBP2, PSME3IP1, FEM1C, RAD1, CNPY2, C10orf88,
MGA, MRPS2, BRWD1, FBXO34, JPH4, FLVCR1, LRPAP1, CLIP1, ACTB, NISCH, DDX39A, MON1A, REPIN1, OAZ1, ADCK2, C1RL, LYPLA1, CTBP1, AGBL5, ENDOG, TERB1, HDGFL2, FTO, MUS81, H2AX,
LIPT1, KPNA4, MRPL58, ARFRP1, DLAT, MPP1, DMRT1, ESCO1, MED4, CEP57, AUNIP, NAP1L4, CTSA, NDUFV2, PSD4, PITHD1, DSTYK, CLINT1, NAA11, RFT1, DDAH1, RBM18, FAM107B, LAP3, RFK,
AP2A2, MAT2B, ADAR, COX14, HNRNPUL1, DIP2A, INTS8, GGA3, GNG11, EXOSC6, ARHGAP8, RHOB, POLG2, GCDH, RAB2A, CLN5, PERP, IGF2BP1, NOL11, NLGN2, ITCH, LDAH, NFKBIA, BIRC6, EXTL2,
DHDH, EID2, ALDH3A2, CCT7, H1-2, HEXA, FAM228B, BPNT2, DCLK2, ATG16L1, RETSAT, CCDC86, OVOL2, LIPT2, MREG, LPCAT1, PLEKHB1, PPP1R3F, FBXO7, MSH3, MPV17L, C12orf57, DNMT3A, FFAR4, HNRNPAB,
GBX2, FBXO30, PRDM4, IL17B, DET1, QPRT, P3H4, NAPB, KCNQ2, PTDSS1, MRPL44, ISY1, FLOT2, MRAS, CERK, RBM41, DOLK, C17orf75, PRDX3, CENPS, BLTP2, ADAM19, TEDC1, HHAT, CNPY3,
BCAS2, EMC3, ANP32E, PHETA2, PLK4, NLRX1, RAB12, NUDT4, JAGN1, NELFB, FHOD3, PPP5C, ARFGAP1, INA, FZR1, AMBRA1, MRPL50, ATAD5, AMER1, COX6C, KPNB1, DDB2, CTCF, EFS, CIAPIN1,
MED15, PSMD3, NUDT3, POLR3H, HNRNPR, BBS2, TIMCC, MTMR7, NUP50, CSNK2A2, RIMKLB, CUEDC2, EPOP, PPP3CB, MRPS35, ADAMTSL1, ATP2A2, MASP2, ORC6, MARCKSL1, MTDH, CCDC106, EOGT, COPRS, MMP23B,
APBB1, B4GALT1, MYBBP1A, PMAIP1, RBMXL2, AHCY, PEBP1, LGALSL, LRP10, LSM11, ITFG1, C19orf12, A4GALT, BCL2L1, RBM3, CAMSAP2, OGDH, RANBP3, INPP5F, SLC49A4, HIPK1, EMC8, GATD1, ATP6V0A2, DEGS1,
ACBD3, RAB5A, KDELR1, DIDO1, LDHB, PRSS41, DGKE, HDHD5, NPLOC4, DCAF10, JOSD2, KATNBL1, HR, MRPL3, C2CD2, ADPRH, KCNK1, AHSA1, RAB7A, ACADS, CANX, APEX2, CRK, NUDT8, ABHD17B,
NKAPD1, NCOR2, MANSC1, ATXN7L3B, LENG9, CIBAR1, RAB11B, LUC7L, NOA1, GPX7, MANBA, MCMBP, PPP1R16A, CEP72, B4GALT4, NIPBL, C19orf47, MTMR4, PIGL, GPR150, MAD2L1, ANKRD40, AGFG2, KLF16, CKS2,
FASTK, B4GALNT4, IRF3, MTG2, FAM171B, PTGES3, NEURL2, FBXW8, ERGIC1, CCNL1, ATP5F1D, CAPNS1, MBD4, MEF2D, HSF5, KLHL11, NECTIN3, CDAN1, DHX15, CFAP36, PRMT2IP, DDX59, GSTO1, POLR1D, NME2,
BCL7B, KPNA6, FAM53A, NOP58, HDDC2, FOXN2, IQGAP2, SLC71A1, LDLRAD3, ORC3, CPT2, PIGU, PGP, HSP90AB1, CORO1B, DYNC1LI2, PSMD11, HSF1, EML1, CDCP1, MTCH2, BCAS3, GRK6, NAMPT, NUP54,
CLK3, FBXO9, FUCA1, PRKAR1A, TMEM94, PDHB, HMGN1, CSTB, H3C11, IRF6, CHMP4B, ABCB4, PSMA1, INTS15, FKBP3, CHTF8, PDE12, LRRC3, ENTPD2, FOXO1, AAR2, PPM1G, TESMIN, GADD45A, PCNP,
CCT8L2, RCN2, GLO1, FBL, CDIP1, MRPS28, PIKFYVE, RAB4A, DAZAP1, GTPBP8, GALNT7, EIF5B, PPP6C, OXSM, IFT81, DTD2, MZT1, ATP6V0B, ELAVL2, PTPN2, FJX1, EIF2S2, NOP9, HDAC11, ESRRB,
C3orf38, GUCY1A2, ACOT6, NDUFAF4, HSPA14, POLDIP2, LZTFL1, CTPS1, CNBP, RAE1, NUDCD2, KCTD17, POLDIP3, DDX11, REX1BD, ATG2B, FHIP2A, NDUFS7, RCN1, MAZ, ASIC3, NUP210, CDCA7L, IKBKG, CBX2,
ERMP1, KLHL8, HNRNPM, ECI1, EIF1AX, FAM120B, NAE1, ANAPC5, HROB, FAM174A, PTK7, GTF2H5, MSL1, GABARAPL1, MAP7D1, CPPED1, PEX7, C1orf216, PDIA4, BRF1, MED25, KNOP1, ABRA, EVC, COPS4,
FAM91A1, ARV1, BRI3, ARHGEF18, PANK2, GALNT1, GLRX5, CENPN, ARHGAP44, AGL, CTPS2, RABAC1, DLC1, PIGP, PATJ, RAD9A, COX7A1, CCT4, SLF2, RAB43, CKS1B, PDXP, HNRNPH1, HACD3, PML,
IVD, PRP4K, CAPN2, MTHFD1L, CEP20, PHACTR2, CARM1, FAM162A, LLGL1, MRPL4, CLEC14A, FZD6, DUSP7, NONO, COX5B, CLPX, COLGALT1, ANKRD6, NTPCR, CASP6, BTBD7, PPDPF, MAK16, PHETA1, PSMD1,
PNPLA8, DDX6, ARPC5L, DICER1, ABCF2, G0S2, E4F1, PSIP1, KDM4A, CTSL, ANGEL2, NHP2, JOSD1, REV1, RHBDF1, MOB2, CNOT3, MCUR1, ANKS3, GPS1, PKN3, EEF1E1, CACYBP, CEBPE, FAHD1,
ARL8B, RHEB, DZIP3, ANKZF1, MSH6, TSLIG3C, GNL2, PTTG1IP, MANEA, IFT122, LLGL2, BRD1, EEA1, IFNAR1, IGF2BP2, GPR180, INTS2, JUNB, CUL3, EXOC5, MED31, PPP2R5A, MTERF4, RANBP17, POP7,
DMWD, BTRC, ATP5MC2, MDH1, BCLAF1, NUP98, FXR1, ATP5F1B, ACTR5, GIPC1, H1-5, DDX4, GNA13, MAU2, RCC1, CEP95, RBMX, PAN3, NHLRC2, DDX1, PSKH1, C11orf68, ABCA2, IRF2BP1, PSMD14,
REEP5, NDUFS3, PAK2, OTUB1, NACC1, BUB1, ARHGAP35, MESP2, ADARB1, IRAG2, MPDZ, KMT2C, NRBP1, ADPRM, BTF3, CREBBP, DHPS, MMP11, CIMAP1A, RENBP, LRRFIP2, GLUL, BBS7, PPME1, GPRC5C,
FBXO41, ANKRD52, NIN, NHLRC1, CPEB1, MSH4, MFNG, DDX20, FNIP1, IL17D, CHORDC1, FBXO31, COPB1, BAX, DGCR8, KDM4B, LARP4B, BFSP1, IER2, PSTK, RDH13, FAM229B, PANK4, CASP8, EIF3I,
MAN1C1, ANAPC11, MEX3A, MTA2, MRPL54, REXO1, ESD, MRPL12, ATRX, PPT2, CDR2L, CGRRF1, RAD51, LSM7, PPM1N, ATRAID, H4C16, EXT2, P2RX2, ATXN10, ALPK3, DYNC2LI1, AUP1, CDK7, NATD1,
EIF4H, LSM8, PPID, HIKESHI, GRHL2, AATF, CLDN3, CHRAC1, GFPT2, CDK9, PSMC3, PPP4R2, MIS12, PPAN, C14orf39, H2BC21, ANKLE2, ITM2B, PACS2, ILF3, MAP10, C2orf42, PHRF1, RMI1, DUSP16,
IFT25, RCBTB2, DAZL, BLM, CUL5, CHD9, NFYB, PINK1, NCK2, ARID1A, ASAP1, ARL6IP4, HP1BP3, RAB14, NSMAF, NUTF2, WASHC5, CHST10, PTPA, E2F5, COPS7B, PWP1, PTP4A1, P2RY1, CNNM1,
CDC42, ATG101, DEXI, GLRX2, PRR3, CCS, ELMO3, DNAJC8, CCNB2, CACFD1, ATP6V1C1, CRY1, MPHOSPH9, GNB1, AFG3L2, CTF1, PSMD12, NAXE, PSMA7, NAIF1, NUDT2, COX18, ATF2, CCT6A, FRMD6,
CDC27, METTL26, NAA25, NXN, AHNAK, RMP64, EIF4G1, PARD6G, DNAJC19, PUM1, RAB39B, FCHO2, PDK1, CACTIN, CCM2, ABCB8, ARCN1, ACER3, BAG5, RHBDD2, PTOV1, GLG1, RBAK, ATG2A, LMAN2,
RAB24, DCSTAMP, PHF20L1, CREBZF, EIF4E, BLOC1S1, PPP1R15B, PKP3, CYB5D2, PABPN1, CACUL1, BAK1, HNRNPLL, GTF2IRD1, MRPL19, KIFBP, PRMT6, ATAD1, LRRC27, POMT1, CADPS, R3HDM4, CHRNA7, INPP1, TENT2,
AUH, BRAT1, EIF5A, ANKRD39, ACP6, DNAL4, DRC4, MYO5A, COASY, ATP5F1C, DNAJC2, CPNE1, PANK3, NUDT19, LATS2, MRPL17, AMZ2, PCF11, AGFG1, ANXA7, ARHGDIA, LMAN1, FAM3A, RAD50, MAN2C1,
PDCD5, CR1L, ANKRD13D, DNAJC11, PNPT1, PAFAH1B1, CENPC, PRDX1, CALM1, AZI2, EFNA4, KBTBD6, MGRN1, CRYL1, COX7C, DYNLL2, CEP15, RELCH, EHHADH, NUDC, C9orf50, ALKBH5, ACOT2, PI4K2B, NUP42,
C1orf198, METTL4, PPIA, ANKRD11, IMPA2, KPNA3, ABCE1, CPSF1, ADGRE5, EPRS1, OVCA2, CFAP418, NSD1, DNAJB9, ETV5, PSMD9, FASTKD5, CNOT6, ITGA5, CDCA7, NET1, NME4, PPP2CB, ARF4, MCM5,
NUDT16L1, MRPS18A, PI4KB, CLASRP, MTA3, ICAM4, CASD1, PRRC2B, B9D1, CLPTM1, RAI1, GLT1D1, PARN, PHOSPHO2, AHCTF1, RMC1, MBLAC2, SLC75A1, LENG1, OGFOD3, PGS1, AGO2, OXA1L, GIT1, NPEPL1,
CERKL, AAMDC, FAM8A1, HAT1, EBNA1BP2, DIXDC1, ACADL, MYOG, KANSL3, MBD1, EXO5, CEBPG, FNBP4, CDC42SE2, EPB41L4A, GDE1, POLG, ITGB1, MUM1, IMMP2L, CTTN, RFESD, PGM2, RBM7, RMDN2,
PNRC2, DNAAF5, RBBP4, NT5C2, CBS, NDUFS2, AK2, CMTM4, RALGPS1, PKD2, FLII, NUMBL, RFXAP, CTNNAL1, CLIP4, CYP2R1, PITPNB, ALDH5A1, AGPS, ASB3, EIF2B5, AGA, PINX1, ESPN, DNAJB6,
RGMB, EBPL, PSMC6, FBLN1, API5, GKAP1, CORO7, RANBP1, CCNE2, PRR7, FOXH1, GALM, CD63, DELE1, ARFIP2, GTF2A2, BICD2, MCM3AP, NCK1, EDC4, FURIN, GPATCH2, NEK7, FHIP1B, LAMC2,
GALNT11, PSMB7, MOB4, FBXL20, GTPBP1, CEP170B, CABLES2, BBS5, CERS2, EMD, BTAF1, GAK, PLOD3, EIF4A3, GMPS, FBXW4, CRTAC1, PYCR2, IP6K1, R3HDM1, EIF4E2, NCKIPSD, AEN, ILF2, MRPS26,
ATRN, NLN, ECE2, PSMD4, RNF11, ANAPC4, BAP1, ACADSB, NAA30, ATP5F1E, LNPK, FANCA, PKN2, OSBPL11, EIF1, CEP112, MANBAL, NDUFC2, ARHGAP12, NDUFA12, FBXW2, RDX, LY6E, BRME1, CBLL1,
ACLY, DYM, DYNC1H1, RBM43, PHB2, COX5A, RNF113A, DARS1, GSTZ1, PRMT1, B3GALT4, CSNK1D, CCDC172, METAP2, ARF1, MMD, PALB2, PAQR9, MTPAP, GTF3A, DAG1, MORF4L1, NDOR1, PCBP2, MOB1A,
MTMR9, FANCD2OS, PCMT1, MLH3, MAPK6, CBX6, NDFIP1, EID1, RHBDD3, KLHL9, IARS1, RAC2, ACO1, NUP85, ADH5, IWS1, RAC1, ASB13, GTPBP2, ARL6IP1, PHF20, CLN6, RABL6, ORAI3, MRPL57,
PPP3R1, MAPKAPK3, ANKRD46, GPD1L, EXOSC3, NCS1, COG8, POLR3E, CERS5, RTL6, PDLIM1, MYBL2, DTD1, FPGS, EXOC4, CLSTN1, ACTR1A, POLR2C, MAP2K4, MARK2, DPP8, FAM185A, RAD51D, MTR, CPSF6,
PMVK, ASPH, BRD2, RALGPS2, DENND11, C16orf95, KLHL23, RLIM, MBD3, CFL2, FES, MIXL1, SACK1G, EPM2A, ME2, MARVELD2, DDX39B, CHCHD4, PPM1A, CMTM3, FMC1, AMIGO1, C6orf120, BOLL, COPS8,
CUL4A, NINL, PFKL, DNAJB4, MRI1, ATAD2, GXYLT1, PTPMT1, ATXN1L, NOP2, DNTTIP1, PGPEP1, FXN, MTERF3, DCAF8, PLAA, EFR3A, CEP126, FLYWCH2, MGAT2, ALAS1, C2orf76, AGGF1, AFG1L, DMTF1,
NRIP1, HPS6, NAA16, ATP6V0E1, KDF1, OMA1, HES6, PRDM5, PDHX, CDKN2B, EEF2, CARF, ALG10B, MTMR12, CCT8, DIP2C, BIRC3, DIPK2A, L1TD1, MISO1, MKRN2, CROT, MED28, EWSR1, KCNK7,
CSNK2B, ATG14, PSAP, B3GLCT, PPP2R1B, JAK1, AURKB, CHUK, MAP3K2, COPS2, ISG20L2, PSMD7, NSMCE3, BRPF3, ADA, NTMT1, FAM234A, HSPBAP1, FBXL4, CCAR1, H4C4, SPOUT1, MAP3K3, FIP1L1, IFNGR1,
PUS3, FKRP, ADCK5, MTFR1, HAUS4, MRPS15, HSPA13, PCBD1, C1orf159, ANKRD28, GCLM, GOLM2, AKR1B1, GOSR2, PAPOLA, FAM241A, CNIH1, COQ2, ATXN7, PLEKHM1, NABP2, GIN1, ITSN2, RAD23B, TLE5,
PKN1, KIFC3, OSBPL2, ACAA1, HMGCLL1, GAB1, GET4, C7orf25, DDX42, AAMP, CTBS, JUND, PIGX, RAD23A, EIF3B, CDK2AP2, FIS1, EXOSC2, GNL3, EMC4, TRIR, PMPCA, MRPL11, ACBD6, CGAS,
LETM2, PPP2R1A, IMPDH1, KHDRBS1, MANF, MAP4K3, IFT52, PMS1, BRI3BP, HACE1, GTF3C3, KDM3B, DHX32, FOXM1, NT5C3A, GRK4, CGGBP1, FLNB, KDM5B, NCAPH2, AGPAT2, CD320, CAPN10, CUL1, BAG2,
LENG8, EIF4A2, AP4B1, ARPC2, ABHD8, METTL16, BICD1, ATPAF2, PES1, CPSF2, DLD, MDM2, NIPA1, ATP6V1G1, FXR2, PARVB, DIAPH3, FGFBP3, PPM1B, RABGGTA, GFOD1, KDM4C, RAB5B, PDIA6, B3GALNT1,
ACTR8, NANOS1, MSTO1, MCAT, RCCD1, LOC101929327, HAUS6, DVL2, KIF1B, GPR107, MAP2K5, CCNT2, RHOBTB3, PDCD2, ARF5, ANKRD27, F2, RANBP2, BCAM, C1QBP, KLHL24, ATF1, CYFIP2, PMF1, PRRC2C,
DCP1B, FARSA, FAM110B, HIP1R, APPL1, INCENP, BEND5, PDCL3, NUCLEOLIN, MAP4, NSRP1, NIBAN2, C11orf58, C5orf15, BMP8B, FECH, MALT1, IBA57, FUBP1, MBTPS2, NPEPPS, P3H3, CCDC181, HSPA4, CCDC117,
RABEP1, RBKS, COMMD7, DDX21, RNF103, INHBB, PTEN, DYNLRB1, EIF4ENIF1, ATP13A1, HIF3A, GATAD1, ING4, HOOK1, EIF3M, H2AC25, AVEN, CFDP1, CNNM3, ATN1, PRKCSH, OGFR, GLDC, ATP6V0E2, ERCC5,
PRPF19, INCA1, RDH14, ASF1A, GNPDA2, EIF3E, RICTOR, CASTOR1, KLF15, CLK4, HDHD2, DUSP11, FMR1, RIOX1, ALDH16A1, IL23A, ELAVL1, BLOC1S4, GOLGA5, NUCKS1, DTL, CFL1, PPA2, PCBP1, KCNB1,
RARS1, ANKRD26, GMEB2, PAFAH1B2, NHEJ1, NAB2, ANKRD54, LSM4, H1-1, MPZL1, RFX7, HSPA12B, IFRD1, CEBPB, NR0B2, RAB22A, EFEMP2, MEF2A, HIF1A, LSM6, MIMS1, C1orf56, BRD7, NR2C2AP, ELOVL7,
RAPGEF6, RAB18, ORC4, RAD18, DDX28, TLCD3A, BTG3, NIPAL2, B4GALNT3, RAB34, NFYC, CD81, MTRF1L, CLSPN, ERRFI1, ATP5MG, PHC3, MAVS, HMGCR, GPALPP1, AARSD1, IRAK1, PPP1CA, MPPE1, CDV3,
DDI2, INSIG1, GOSR1, PARP1, G3BP1, KIF24, CLCN7, ARPP19, METTL3, MCFD2, PRPF8, CENPH, MGAT5, FRS2, KEAP1, NR2F6, AP4S1, DDX5, DUSP19, EP400, APLP1, B4GALT6, GPT2, AXIN1, MYBL1,
ARIH2, PIP4K2B, ATP1B3, ACAD8, LAPTM4A, NUDCD3, ACTN4, PKD1, BTBD6, EEFSEC, PAIP1, FAU

Set: ChIP_ZFX_18555785
Study: PMID:18555785
